GO term: regulation of G2/M transition of mitotic cell cycle
Species: Candida albicans SC5314
Database: Gene Ontology annotations
Description: Any signaling pathway that modulates the activity of a cell cycle cyclin-dependent protein kinase to modulate the switch from G2 phase to M phase of the mitotic cell cycle.
Identifier: GO:0010389
Synonyms: regulation of mitotic entry
Parent terms: is a regulation of mitotic cell cycle phase transition; is a regulation of cell cycle G2/M phase transition
Regulates: regulates G2/M transition of mitotic cell cycle
Child terms with annotated genes: positive regulation of G2/M transition of mitotic cell cycle (12); negative regulation of G2/M transition of mitotic cell cycle (27)
Aspect: biological process
Evidence codes: IEA electronic annotation

Genes annotated directly (1):
- CLB2 (B-type cyclin): acts upstream of or within, IEA

Further genes annotated to more specific terms (35):
- CAALFM_C600540WA (uncharacterized protein)
- CAALFM_C112430WA (uncharacterized protein)
- SWE1 (tyrosine protein kinase)
- IPL1 (aurora kinase)
- CAALFM_C208380CA (protein kinase activating protein)
- GIN4 (protein kinase)
- DDC1 (Ddc1p)
- GIN1 (chromatin-modulating protein)
- TOR1 (phosphatidylinositol kinase-related protein kinase)
- BMH1 (14-3-3 family protein)
- ORC1 (origin recognition complex subunit 1)
- DBF2 (serine/threonine-protein kinase)
- MRE11 (MRX complex nuclease subunit)
- RAD53 (serine/threonine/tyrosine protein kinase)
- CDC5 (polo kinase)
- RFC2 (replication factor C subunit 2)
- CAALFM_C105370CA (protein kinase)
- CAALFM_C402700WA (uncharacterized protein)
- MIH1 (putative tyrosine protein phosphatase)
- CAALFM_C106420CA (uncharacterized protein)
- RCK2 (serine/threonine protein kinase)
- CDC6 (AAA family ATPase)
- PPH21 (phosphoprotein phosphatase 2A catalytic subunit)
- CDC14 (phosphoprotein phosphatase)
- CMK2 (calmodulin-dependent protein kinase)
- MEC1 (protein kinase)
- RIM15 (protein kinase)
- MEC3 (Mec3p)
- CAALFM_C703480WA (Arf family guanine nucleotide exchange factor)
- CDC55 (protein phosphatase 2A regulatory subunit)
- SSK1 (mitogen-activated protein kinase kinase kinase)
- KIN3 (serine/threonine protein kinase)
- HTA1 (Hta1p)
- HOG1 (mitogen-activated protein kinase)
- ZDS1 (Zds1p)
